Gene list: SEC63
Species: Homo sapiens
Database: Harmonizome dataset Pathway Commons Protein-Protein Interactions
Description: SEC63 homolog (S. cerevisiae). The Sec61 complex is the central component of the protein translocation apparatus of the endoplasmic reticulum (ER) membrane. The protein encoded by this gene and SEC62 protein are found to be associated with ribosome-free SEC61 complex. It is speculated that Sec61-Sec62-Sec63 may perform post-translational protein translocation into the ER. The Sec61-Sec62-Sec63 complex might also perform the backward transport of ER proteins that are subject to the ubiquitin-proteasome-dependent degradation pathway. The encoded protein is an integral membrane protein located in the rough ER. [provided by RefSeq, Jul 2008] (NCBI Entrez Gene Database, 11231)
Link: http://www.ncbi.nlm.nih.gov/gene/11231
Set type: interacting protein
Association: protein-protein associations from low-throughput or high-throughput protein-protein interaction data
Measurement: association by data aggregation

Genes (369):
AARS1, ABCD1, ACLY, ACOT8, ACTG1, ACTG2, ACTN1, ACTN2, ACTN3, ACTN4, ADK, AFG3L2, AGPAT5, AHCY, AIMP1, ALAD, ALDH18A1, ALDH1L2, ALDH2, AP1B1, AP2B1, AP3B1, APEH, ARHGAP4, ARHGEF2,
ARHGEF7, ATAD1, ATAD3A, ATAD3C, ATG7, ATL3, ATP1A1, ATP1A2, ATP1A3, ATP1A4, ATP2A1, ATP2A2, ATP2A3, ATP2B1, ATP2B2, ATP2B3, ATP2B4, ATP4A, ATP5F1B, ATP6V1A, ATP6V1B2, ATP6V1H, ATXN10, BABAM2, BAG6,
BUB3, BZW2, CAMK2D, CAND1, CANX, CAP1, CAPN2, CAPZA1, CARD9, CARS1, CAT, CCT2, CCT3, CCT5, CCT6A, CCT7, CCT8, CDC37, CHI3L1, CKAP4, CLGN, CLTC, CNOT10, CNOT11, CNOT3,
COLGALT1, COPA, COPB1, COPB2, COPE, COPG1, COPG2, CORO7, CPSF6, CPT1A, CSDE1, CSE1L, CSTF3, CTPS1, CTPS2, CUL4A, CUL4B, CYFIP1, CYFIP2, CYRIA, CYRIB, DARS1, DCTN2, DDB1, DDOST,
DHCR24, DHCR7, DHX15, DHX9, DLST, DNAJA1, DNAJA2, DNAJC9, DNM1, DNM1L, DNM2, DNM3, DOCK8, DPYSL2, DYNC1I2, DYNC1LI2, EEF1D, EEF1G, EEF2, EFTUD2, EIF3B, EIF3D, EIF3F, EIF3H, EIF4A1,
EIF4A2, EIF4G1, EIF4G3, ELMO2, ERGIC3, ERLIN1, ERLIN2, ESYT1, ESYT2, EXOC5, FAF2, FAR1, FASN, FDFT1, FKBP8, GALK1, GARS1, GART, GFPT1, GFPT2, GMPS, GNA12, GNA13, GNAI2, GNAI3,
GNAL, GNAO1, GNAS, GNAT3, GRK2, GRK3, GSTK1, HADHA, HADHB, HARS1, HAT1, HCFC1, HEATR3, HLA-B, HNRNPD, HNRNPH1, HNRNPM, HNRNPR, HSP90AA1, HSP90AA2P, HSP90AA4P, HSP90AB1, HSP90AB2P, HSP90AB4P, HSP90B1,
HSPA9, HSPD1, IARS1, IDH1, IDH2, IKBIP, IKBKB, IKBKG, ILKAP, IMMT, IMPDH2, IPO5, IPO7, IPO8, IPO9, IRF1, ITGB2, KARS1, KCTD12, KEAP1, KHSRP, KIF5A, KIF5B, KIF5C, KLC1,
KPNB1, KTN1, LANCL1, LARS1, LCP1, LMAN2, LPCAT1, LPCAT2, LRPPRC, LRRC8C, M6PR, MAGEA6, MAPK1, MARS1, MCC, MCM2, MCM4, MCM6, MDM2, MOGS, MSH2, MTA2, MYH9, MYO1E, MYO1F,
NCAPG, NCKAP1L, NCSTN, NDUFS1, NEK9, NIBAN1, NOMO1, NONO, NRDC, NSF, NUCLEOLIN, NXN, OGDH, OGDHL, OLA1, OPLAH, OTULINL, PABPC1, PABPC3, PABPC4, PAICS, PCBP1, PCBP2, PDCD6IP, PDHA1,
PDHB, PDIA6, PFKL, PFKP, PHGDH, PHLDA3, PLAA, PLIN3, PLOD1, PLS1, PLS3, POLD1, PPA2, PPP1CA, PPP1CB, PPP1CC, PPP2CB, PPP2R2A, PPT1, PRKACA, PRKACB, PRKAG1, PRKCD, PRKDC, PRMT1,
PRMT5, PRR4, PSMC3, PSMC4, PSMC5, PSMC6, PSMD1, PSMD11, PSMD12, PSMD13, PSMD14, PSMD2, PSMD3, PSMD6, PSMD7, PTK2B, PTP4A3, QARS, RARS1, RBBP4, RNH1, RNPEP, RPLP0, RPS6KA1, RPS6KA2,
RPS6KA3, RRM1, SART3, SCAMP3, SCCPDH, SCFD2, SCYL1, SDHA, SEC23B, SEC61B, SEC62, SERPINB8, SERPINH1, SF3A1, SFXN3, SH3BP1, SLC1A5, SLC25A12, SLC25A13, SLC25A24, SLC3A2, SLC7A5, SMARCB1, SQOR, SRPRA,
STAT3, STXBP2, SUN2, SURF4, SYNCRIP, TARS1, TECR, TIMM50, TMPO, TNPO1, TNPO2, TPP1, TRAF3, TRAP1, TRIM28, TRIP13, TRMT2A, TUBAL3, TUBB1, TUBB3, TUBB4A, TUBB8, TUFM, UBA1, UBA7,
UBC, UBE3C, UQCRC2, USP15, VARS1, VCP, VDAC2, VPS35, WASHC5, WDR77, XPO1, XPO4, XPO7, XPOT, XRCC4, XRCC5, XRCC6, ZMPSTE24, ZWILCH
